# protein C-terminal S-isoprenylcysteine carboxyl O-methyltransferase activity

Organism: Candida parapsilosis CDC317
Source: Gene Ontology annotations
Aspect: molecular function
Evidence codes: IEA electronic annotation

Catalysis of the reaction: S-adenosyl-L-methionine + protein C-terminal S-farnesyl-L-cysteine = S-adenosyl-L-homocysteine + protein C-terminal S-farnesyl-L-cysteine methyl ester.

Genes annotated directly (1):
- CPAR2_603750 (uncharacterized protein): enables, IEA

Identifier: GO:0004671
Synonyms: protein-S-isoprenylcysteine O-methyltransferase activity
Parent terms: is a protein C-terminal carboxyl O-methyltransferase activity; is a S-adenosylmethionine-dependent methyltransferase activity
